# inositol 1,4,5 trisphosphate binding

Organism: Macaca mulatta
Source: Gene Ontology annotations
Aspect: molecular function
Evidence codes: IBA biological aspect of ancestor; IEA electronic annotation

Binding to inositol 1,4,5 trisphosphate.

Genes annotated directly (5):
- TRPC7 (transient receptor potential cation channel subfamily C member 7): enables, IBA
- PLCL2 (phospholipase C like 2): enables, IEA
- ITPR2 (inositol 1,4,5-trisphosphate receptor type 2): enables, IEA; IBA
- ITPR3 (inositol 1,4,5-trisphosphate receptor type 3): enables, IEA
- ITPR1 (inositol 1,4,5-trisphosphate receptor type 1): enables, IEA; IBA

Genes annotated directly: enables, IBA; IEA (5):
TRPC5, TRPC3, TRPC1, TRPC6, TRPC4

Identifier: GO:0070679
Synonyms: InsP3 binding; IP3 binding
Parent terms: is a anion binding; is a alcohol binding
